Organism: Homo sapiens
Source: Probes & Drugs

Targets (8):
- SLC2A3 (solute carrier family 2 member 3): cellular pActivity 6.16
- SLC2A1 (solute carrier family 2 member 1): cellular pActivity 6.2
- SLC2A4 (solute carrier family 2 member 4): cellular pActivity 5.98
- LMNA (lamin A/C): biochemical pActivity 6.2
- SLC2A9 (solute carrier family 2 member 9): cellular pActivity 6.36
- SLC2A2 (solute carrier family 2 member 2): cellular pActivity 5.55
- MAPK1 (mitogen-activated protein kinase 1): biochemical pActivity 5.05
- TGR: biochemical pActivity 4.2

Compound: CYTOCHALASIN B
